PMC3064559__F3
Homo sapiens, Harmonizome dataset PFOCR Pathway Figure Associations 2023

Interconnectivity of signaling pathways emanating from TLRs and TACI (Pathway Figure Optical Character Recognition, )

Study: PMC3064559
Link: https://pfocr.wikipathways.org/figures/PMC3064559__F3.html
Set type: pathway

Genes (7):
TRAF6, IRAK1, MYD88, TRAF5, IRAK4, TRAF2, AICDA
